# Nup98-96 (Nucleoporin 98-96kD) (part 1 of 2)

Organism: Drosophila melanogaster
Source: GTRD 18.06
Method: at least one ChIP-seq meta-cluster of the factor in the promoter, -1000 to +100 bp from the transcription start site

Bound genes (4226):
CG31287, ZnT41F, CG44286, spir, stl, CG1598, Nubp2, Uhg5, Arf6, tant, pbl, CG32407, asRNA:CR45126, Paf-AHalpha, CG10026, CG15097, bcd, mRpS33, CG13096, Plc21C, CG42709, CG32099, CG43322, CG11248, Cdc6,
capt, Taf1, RpL40, tub, Eip75B, CG33155, tRNA:Leu-CAG-1-1, Lerp, if, Cul1, caup, alt, CG15535, exu, Arf4, Ulp1, CG31431, CG4611, snoRNA:Or-aca4, snoRNA:Psi28S-3342, CheB93b, CG3918, tRNA:Pro-AGG-1-2, ND-13B, dj-1beta,
CG10863, Dpck, CG3776, lncRNA:CR43967, CG30015, CG31510, CG2790, CG34316, Ugt49B1, Rab26, AP-1sigma, nwk, CG3281, CG8839, Wdr62, CG30065, CG46309, CheA56a, daw, Eip78C, Prestin, CG13123, CG16787, CG8834, piwi,
CG8366, snoRNA:Psi18S-176, Prx4, CG11964, Spf30, CG14478, CG32638, nonA-l, CG14005, mldr, AP-2mu, CG42497, ckn, Arpc1, BckdhB, Tcs1, FBgn0039450, beta-Spec, ND-B15, CtIP, CG1371, CG7453, CG8671, Hacd1, CG1142,
pain, CG8326, tRNA:Ile-TAT-1-1, trol, PpV, Ncc69, Hus1-like, CG9919, VhaM9.7-b, CG13893, CG33177, beta-Man, Dab, tRNA:Leu-CAG-1-6, PRAS40, CG4686, bsf, lncRNA:CR44805, tRNA:Ile-AAT-1-4, lncRNA:CR44809, tRNA:Asn-GTT-1-1, CG8281, tRNA:Pro-AGG-1-4, CG12129, CG8765,
CG14762, corn, Socs36E, CG11788, Trpm, CG7556, Sac1, CG31523, spri, TRAM, CSN6, Sam-S, gish, Duba, egl, CG11436, CG2519, Stip1, stau, Sec31, FRG1, rdgC, lncRNA:CR45183, apolpp, CG1628,
DCTN4-p62, Mrp4, Crk, sgl, RpL23, Plp, dod, puml, pxb, Taf12, Mpc1, Spt-I, CG8036, AttD, CG4991, mbt, nej, CG8272, subdued, Cad87A, asRNA:CR43243, CG3107, Rack1, CG43796, IP3K1,
osp, Gyc76C, CG12986, krimp, shep, Taf4, tRNA:Gly-GCC-1-5, Cortactin, CG2186, CG17359, Hmt4-20, Cdc7, CG17928, CR45716, CG6961, Arp3, AGO1, CG3085, Prosbeta7, Tbcb, Irbp18, Cks30A, Set8, Baldspot, CG43229,
twit, Syx1A, Polr1D, Pka-R2, alphaSnap, CG33453, Golgin104, Alg3, dco, CG31126, ph-d, snRNA:LU, tRNA:Gln-CTG-4-1, CG7627, CG4511, BG642312, lama, NC2alpha, lncRNA:CR45400, CG7156, tRNA:Lys-TTT-2-1, CG2852, c11.1, disco, Spt6,
CG1074, lap, Cyt-b5-r, mars, Kpc1, FBgn0025683, Tab2, CG5276, CG10527, CG8132, Msh6, ctrip, mRpL22, MICU1, DPCoAC, asRNA:CR43467, CG15701, CG10959, mei-P22, Su(var)3-7, mts, Adar, Cdc14, CG33158, CG4080,
tun, CG11779, CG18081, Fuca, raw, CG5377, CG2608, CG6006, Dek, Pc, mam, CG9674, Rpe, Nup35, Ocrl, CG6984, RhoL, chk, mir-4955, Gs1, CG11601, glec, PGRP-LE, Gprk1, CG31751,
brat, CaBP1, Mtp, l(2)05714, AMPKalpha, CG1847, l(1)10Bb, RecQ5, CG10274, RpS14b, lncRNA:CR45962, promL, bbx, Rnf146, MED22, Fer3, BCL7-like, alph, dikar, NTPase, CG14085, CG15784, FBgn0038421, Cyfip, CG13631,
CG40228, Pngl, Btk, Pfrx, CG17065, Roc1a, CR44003, CG43867, fs(1)h, Vsx1, CG42307, cos, ND-B18, SCAP, Trpgamma, Sras, CG32485, CG14710, Mtpalpha, Rab8, pug, mRpS14, Rich, CG7881, grnd,
opa, CG42637, CG6479, CG34203, Vta1, CG33017, E(spl)mbeta-HLH, dachs, eIF3b, msn, bi, tRNA:Glu-CTC-2-1, DMAP1, CG31075, Tollo, CG10738, CG7011, lncRNA:CR43686, CG31457, Clic, CG9175, ReepA, Pof, tRNA:Lys-CTT-1-1, Gp210,
esc, heph, CG43062, CG6094, tRNA:Leu-CAG-1-5, B52, snRNA:U1:95Ca, CG6106, CG46306, CG14722, CG11638, sl, Pfdn6, CG10462, Tango11, rho, CG34310, tRNA:Gly-GCC-1-2, Tmhs, Prp16, Cyt-c-d, CG13707, hang, eRF3, snoRNA:Psi28S-1175a,
lncRNA:CR44999, Lar, asRNA:CR45612, CG6051, CG42238, Adck5, lncRNA:CR42719, Impbeta11, tRNA:Leu-TAA-4-1, tRNA:Glu-TTC-1-6, Ank, Act5C, r, mEFTs, Ufc1, Chc, CG44422, lncRNA:CR46075, snoRNA:Psi28S-3327a, rut, tRNA:Asn-GTT-1-2, Sec20, Scsalpha1, l(2)34Fd, snoRNA:Me28S-C3227a,
CG10353, Pvr, CG32262, mRpL2, DnaJ-H, snoRNA:Me28S-G980, shi, Fen1, Patronin, Drat, lncRNA:CR44206, RhoGAP93B, mtd, CG5787, cup, RpS29, Syx18, nanos, l(2)k01209, Mks1, Tim10, tRNA:Val-AAC-2-3, disco-r, kug, Hydr1,
hry, Sema5c, CG3909, RhoU, CG8031, nmo, sofe, tweek, pav, CG42819, Hil, mthl14, tRNA:Pro-TGG-1-2, ATP8A, lncRNA:CR44526, Elp6, MED9, Top2, CG6310, Tsp96F, Dpm1, snoRNA:Psi28S-1153, lncRNA:CR45530, pum, Fign,
CG4041, sun, CG46339, Mybbp1A, Rpt6, CG42832, Keap1, snRNA:U4:39B, CG5973, RpS5a, CycD, Mgstl, CG10731, arr, Pez, mRpL4, Rtnl2, pns, Sin3A, Rip11, shn, CG9166, tRNA:Thr-TGT-2-1, Pect, Nup214,
Oga, plx, CtsK1, snoRNA:U14:30Ea, blot, Nrd1, CG32814, Mul1, Bcat, DAAM, MED31, FBgn0259979, THADA, Pgant6, kraken, CG15098, RIOK2, CG6583, CG32573, tRNA:Lys-CTT-1-11, Spn55B, olf186-M, Serinc, CG14253, Polr2I,
CysRS, mRpL48, Golgin97, CG31111, EMC7, CG43736, CG17734, CAHbeta, CG33465, lncRNA:CR43130, Vps24, sip2, CG3165, CG1943, CG17528, Brr2, CG32100, Arp2, Irc, Srp19, CG10265, Galphao, Fam92, Mat89Ba, Evi5,
CG32982, HERC2, CG15530, ATPsynbeta, lncRNA:CR46006, Argp, sncRNA:641, Chd3, Vm32E, Dic1, mbo, Pli, Wdfy2, mRpL50, CR45033, PIG-H, CG4806, c(3)G, La, Spn42Da, Kif3C, corto, Hr78, Traf6, Arp8,
shv, FeCH, CG1416, FBgn0050497, rtv, CG34376, CG6154, CG34021, Fit1, pzg, CG32249, Klp31E, tRNA:Ala-TGC-1-1, CG13949, Mrm2, Tcs3, Dhx15, Gnf1, CG30467, Usp32, Df31, Ppcdc, Hsp27, RpLP1, CG3168,
RNaseMRP:RNA, Rfx, CG8034, peng, CG42445, CG7920, Sirup, RpL27A, LamC, Pgi, GstD4, EMC2B, CG5877, GlcAT-S, sax, Mlf, ap, BORCS6, nmdyn-D6, CG7546, CG12159, rdgB, CstF64, ATP7, CG10516,
RpL30, Glo1, mdlc, Cdc27, Rlb1, Caf1-55, mir-34, CG16896, gol, Arp10, eff, CG42813, FBgn0265190, CG12395, grsm, INPP5E, CG42361, CG32022, drk, mino, ND-PDSW, Appl, Itpr, ocm, Set1,
CG1440, CG34370, step, lncRNA:CR43765, CG4045, eIF3i, CG1983, tRNA:Thr-AGT-1-2, CG8230, Det, Acadvl, RabX1, IleRS-m, CG31021, beg, CG44088, Usp7, Syn2, CG4101, Mnt, fz, ND-B16.6, fz2, mir-4974, sr,
CG42518, snoRNA:Psi18S-1377a, Atg8a, heca, RpS20, fzr, TBPH, CCT5, Gbeta76C, CG9775, CG3735, Ptp4E, Slc25A46a, CG34015, Eh, Mondo, CG45263, lncRNA:CR45221, Leash, trbd, tRNA:His-GTG-1-4, MAGE, Drp1, MED25, CG34159,
Mat1, kuz, Map205, CG11362, Vps11, Rpn7, spdi, CG7872, tRNA:Lys-CTT-1-5, ref(2)P, syd, ced-6, Echs1, snoRNA:Me28S-U1848, CG9776, Usp16-45, Bgb, FBgn0030170, CG30099, miple2, CG1233, Hcf, nudC, janB, CG5726,
Sara, asRNA:CR46070, asRNA:CR44982, SMSr, lncRNA:CR42862, MED11, CG7737, FBgn0259700, mnd, CG9008, SmE, CG34313, Tl, Idgf3, Tbh, asRNA:CR44429, mIF2, pnt, beta-PheRS, Dhc36C, CG8026, Idi, CG3038, Dus2, gpp,
COX7B, Crtc, Pisd, eyg, ttk, dve, tRNA:Asp-GTC-1-4, NKAIN, asRNA:CR45714, Mekk1, Herp, thoc5, RasGAP1, Rift, form3, Prx6a, Tti1, tRNA:Ile-AAT-1-6, AdipoR, tRNA:Ala-AGC-2-6, Ets97D, sqh, CG1354, CG7728, sba,
Myo31DF, tRNA:Asn-GTT-1-3, Hip14, CtBP, CG13868, ck, lncRNA:CR42646, lin, sra, CG2972, CG6983, Psf1, Dad, Uck, Pdk1, msk, mir-282, FBgn0263755, tRNA:Thr-AGT-1-7, Task6, CG5292, Atg4a, CG13955, RpL19, Uhg4,
PolD3, Klp98A, mRpS18C, Or71a, CG12091, CrebA, Vinc, Sap47, CG5913, Kdm5, Lpt, CG13005, polo, Mettl3, fh, snRNA:U12, CG8187, CG9257, Piezo, aop, Ddx1, asRNA:CR46263, CG11050, CG5290, RagC-D,
tRNA:Ile-AAT-2-1Psi, snoRNA:2R:9445205, Polr3H, CG43845, snoRNA:Psi28S-2648, NUCB1, CG31688, CG6345, dome, Chrac-14, gkt, CG14043, Tsen2, CG16863, CG14995, snoRNA:Me28S-A982a, Pus10, CG6726, VhaAC45, Shab, CG32313, ssx, aralar1, CG13690, brn,
tsr, NP15.6, CG33932, l(2)k09848, LRP1, scyl, lncRNA:CR44299, dmpd, eIF5B, CG15739, CG3021, Syp, ATP6AP2, KP78b, cnn, CycB, kek4, Ack, Zw, tRNA:Gln-TTG-1-3, Actn, Stlk, lncRNA:CR45201, snoRNA:Psi18S-1347b, CG31548,
pelo, Rpt3, Art3, RapGAP1, edl, Np, Srp14, CG13970, CR33221, CG5087, Atet, Rtf1, vimar, mRpS6, dpr19, Hsp68, tRNA:Phe-GAA-1-6, CG14135, Nup58, Wee1, U2A, CDK2AP1, CG13185, klar, nolo,
RpL7A, lncRNA:CR43808, CG33170, CG1344, pst, CG7692, CG10433, ICA69, mip120, ND-15, rdx, 4E-T, Pat1, Mtap, ATPsynF, CG14074, CG6650, tRNA:iMet-CAT-1-2, Ost48, CG14795, Pex1, CG6928, CG34126, tRNA:Ala-CGC-1-2, Hsp70Ba,
COX5B, lncRNA:CR32218, simj, Grip71, mtgo, Ae2, SNF4Agamma, tRNA:Lys-CTT-1-6, Ubqn, UBL3, Ravus, HmgD, put, Polr3E, Rpt4, Vha14-1, Hr39, ZnT77C, Nap1, RpS15, dnc, CG12849, CG6465, Claspin, Sema1a,
Nuf2, mRpS21, Bap111, fdl, Strica, BORCS7, sinu, Prp4k, FBgn0263039, bam, SpdS, Rab23, Unr, RpL38, CG1161, plum, Naa40, Pi4KIIalpha, CG8620, CR43240, cic, RhoGAP15B, Mfe2, lncRNA:CR44103, cana,
CG3894, CG31808, FBgn0004364, CG7744, CG9328, CG18262, CG8778, tRNA:Asn-GTT-1-7, Usp39, CG41099, bug, anne, snoRNA:Me28S-U3344a, Tsf2, mld, lncRNA:CR31044, Argk2, tRNA:Leu-CAG-1-8, CG8927, bdg, CG9752, CG13001, tRNA:Lys-CTT-2-1Psi, cad, Cep135,
RpL37-1, Atx2, CG34200, Eglp1, CG8306, fabp, CG10338, pie, psidin, CG3223, CG4880, mRpL34, sei, tRNA:Arg-ACG-1-5, pcx, CG32196, Ubr1, Muted, GstT3, CG2993, snRNA:U5:34A, Gp93, CG31705, regucalcin, tRNA:Arg-CCT-1-2,
eEF2, cher, tRNA:Ala-AGC-2-2, CG3226, Smyd4-3, nub, PyK, alc, CG13912, Akr1B, Nost, Rbfox1, CG11686, dally, LysB, lncRNA:CR44417, Naa15-16, fwd, Als2, crol, CG13501, CG15482, tRNA:Tyr-GTA-1-4, Hem, CG34288,
alphaTub84D, CG10232, Toll-7, CG32428, mud, tRNA:His-GTG-1-5, CG46311, asRNA:CR43425, be, mir-279, primo-1, ecd, Trf, Usp20-33, sigmar, lncRNA:CR44966, mir-4968, CG13334, fs(1)N, CG46312, Ect3, CG9300, CG8441, kkv, asRNA:CR44291,
mRpL47, CG12730, Pax, CG9399, drl, Spc105R, FBgn0058178, IFT52, CG17834, tRNA:Pro-TGG-1-1, osy, emc, CG1738, htk, CG13369, Fpgs1, CG31759, sordd1, CG7149, CG4364, Shawn, Ttc7, robo1, PlexA, inv,
CG34242, ana3, Git, CG6769, tRNA:Val-AAC-2-4, l(3)76BDm, lncRNA:CR44826, lncRNA:CR43496, RpL22, snoRNA:Me28S-G3255a, kek1, Nop17l, CG44838, asRNA:CR45481, CG6195, CG4294, CG6276, Pcf11, CG5104, CG7707, ZC3H3, CG30389, CG13004, Sf3b5, Ero1L,
ArgRS, Oda, RpS16, SkpA, raskol, aurA, CG14186, snoRNA:Psi28S-2626, pasi2, CG11030, Nup154, CG3609, B4, CG14285, CG15601, tRNA:Glu-CTC-2-3, Smyd5, tRNA:Leu-CAA-2-1, jp, CG12895, CG12643, lncRNA:CR44933, Scsalpha2, inaE, HPS4,
Grasp65, Cka, retm, MtnA, grn, Ten-m, Corin, mthl3, CG33792, tRNA:Val-AAC-1-1, TSG101, FBgn0037010, lncRNA:CR44209, alpha-Catr, lectin-22C, CG4230, eIF3g1, wnd, InR, Sec61gamma, Nup44A, Cyt-b5, Pmi, CG10137, Fas1,
CG9067, Nsf2, Sans, tRNA:Arg-TCG-2-3, Gadd45, snRNA:U7, CG33144, ERp60, ZAP3, msl-2, msps, lace, Glut4EF, cu, cv-c, Lrp4, solo, luna, Sur-8, ca, Rtc1, Ski6, Rm62, cno, CG14965,
kra, CG42526, tRNA:Phe-GAA-1-7, pnut, nsl1, Pino, yuri, CG6701, CG44666, Spn88Eb, Pdp1, koi, Aldh, Sh3beta, tRNA:Ser-CGA-1-4, puc, Remo, Arpc4, Sulf1, HisRS, CG17068, Yeti, CG14286, CG34001, Invadolysin,
cathD, Tmx3, Lnpk, CG14641, su(sable), lncRNA:CR44415, modSP, Spf45, CG16974, Wdr92, Vps13, AP-1-2beta, CG5823, Eogt, ClC-b, gig, Mgat3, CG9107, dlp, CG33272, FBgn0038639, dgt1, CG10584, CG6443, CG40472,
sli, Mob2, CG31636, CG7970, NijB, CG1103, ps, lncRNA:CR44994, Gbs-70E, Rif1, Akap200, RabGGTa, mir-14, E23, CrebB, FBgn0036999, snRNA:U1:21D, lola, CG4565, tRNA:Ser-AGA-2-4, scramb2, Arc42, snoRNA:Or-CD11b, lncRNA:CR45632, RhoGAP71E,
lncRNA:CR46258, bves, GstS1, Pabp2, Sgt, CG9132, MED21, CG17660, ear, kek5, Cdk7, CG11333, pths, CG17186, Ctns, mRpS16, Rpp21, Rca1, lqf, wun, CG32069, l(2)k14505, side-II, ko, CG10561,
Atg18a, FBgn0265182, Polr1C, CG32832, Agpat1, GatB, sty, RIOK1, lncRNA:roX1, Pka-C3, mir-986, fray, CG8578, Tis11, alpha-Est9, Tcs5, snoRNA:Me18S-C1366, wgn, pk, Egfr, Acsl, Pde11, cni, bbg, Agpat4,
mir-4977, CG12107, Pif1, imd, cerv, Alh, EcR, Not1, CG3803, RpL9, Targ3, pes, ast, CG4036, Irk1, CG11035, Cdc42, Ras85D, Pgd, Gpdh1, CHKov1, Gem3, UGP, mus312, Jheh2,
lncRNA:CR44762, prd1, tRNA:Glu-CTC-2-2, CG34250, CG6770, muc, Syx17, CG11658, CG15365, CG42535, AlkB, lgs, Snrk, lncRNA:CR44763, roh, CG32344, CG15027, CG6333, IP3K2, Rpn13, mRpL12, ND-39, svr, Mpcp2, CG8520,
CG7322, FBgn0026370, CG12081, CG34345, Mical, tRNA:Glu-TTC-1-4, CG32537, Acbp1, caps, mir-9377, twz, MRP, CG3104, CG17486, Cyp6v1, mor, Ubi-p63E, Sik3, cN-IIIB, Tsp42El, Pfas, sqz, asRNA:CR44169, alpha-Est10, CG31141,
CG12576, l(2)gd1, Amph, Uros1, yps, CG17490, CG7332, tRNA:Ala-AGC-2-7, CG18766, CG4860, Fitm, trc, Slh, Strip, hppy, Sk2, Pi3K92E, Sf3a2, pippin, Indy, REG, Cipc, lncRNA:CR45670, Pxt, CG1607,
ex, DENR, CG6013, CG6470, CG33217, tRNA:Leu-CAA-2-3, CG8531, mmy, rnh1, PIG-T, MFS17, EloB, CG13560, Drice, CG10581, Fer2LCH, vsg, snRNA:U11, CG1172, Lamtor4, Rtnl1, gudu, Pex11c, Pdha, Paip2,
Diap1, CG10177, CG9663, CR30374, Afg3l2, mRpL35, QIL1, whd, Svil, Cpsf160, CG11537, Tim17b, CG33228, Cyp6a22, RanGAP, Mcr, CG15715, mfas, Alg10, Atpalpha, Zip99C, tRNA:Ser-GCT-1-1, Sf3a1, LanA, HIP,
su(Hw), CG10395, Atg1, CG13766, CG42382, gce, CG9986, Mec2, upSET, Dh44-R2, Rrp47, GEFmeso, CG7509, CG33080, lncRNA:CR46085, EDTP, sol, lncRNA:CR45277, FBgn0038035, Tmem131, unc-4, Ccdc85, krz, Spec2, swa,
lncRNA:CR45267, Nup98-96, Septin1, LSm1, CG10098, ND-20, Ran, Set, lncRNA:CR34335, eIF4E1, CG33774, Dd, Pgk, CG17110, Hacl, milt, Naa30A, spg, Atox1, Rab14, Vps2, CG9344, snoRNA:Psi18S-1275, CG40045, Mkp3,
tRNA:Gly-GCC-1-13, Pop2, CG14322, Sms, CG9330, asRNA:CR44053, Ranbp16, Iml1, borr, FBgn0031842, spag, FBgn0035707, Zyx, RpL24-like, eIF3d1, tud, yip2, snoRNA:Me18S-C1831, asRNA:CR45108, mir-4981, bchs, ana1, Sumo, CG6567, COX7AL2,
CG11586, CG41128, beat-Ia, CG8314, RpL5, Dlic, CG10343, GCS2beta, tRNA:Ala-AGC-2-8, cdi, lncRNA:CR44904, CG7506, vnc, Srp54k, CG1239, blow, CG13751, P5cr, Lpin, wdb, CHMP2B, Trp1, snRNA:U2:34ABc, larp, tRNA:Gly-TCC-2-2,
CG10376, tRNA:Ala-AGC-2-11, CG13088, Hs2st, ash2, par-6, tRNA:Ser-GCT-2-4, CG46303, stwl, CycH, MCU, GIIIspla2, Pka-C1, Srp9, Dph4, CG7275, CG4949, Samuel, MFS3, kcc, FBgn0264816, CG3548, wda, Synd, Cals,
CG12237, CG6966, Hnf4, Raf, EndoA, Aps, CG8003, Myo61F, CG12025, ssh, CASK, Gen, Galk, SCAR, cwo, CG4741, CG32425, Kdm2, rols, Nnf1a, Trc8, rb, mRpS18A, CG31224, FBgn0261353,
CG17364, Klp64D, lncRNA:CR44556, Cp110, CG31279, nod, Hexo2, PolI, Mnr, mRpL42, Vhl, Cenp-C, Mef2, NFAT, snoRNA:U3:9B, His2Av, CG31460, Su(dx), Dmtn, CG31064, UbcE2H, rin, CG8788, tRNA:Ser-GCT-2-5, CG30122,
Frl, Nmdmc, CG4238, CG7747, Rubicon, Snx27, CG45088, mbc, Lac, jb, CG32625, Prp18, Sec23, RpS4, Tapdelta, kmr, 14-3-3epsilon, Vha13, hts, CG42381, CG13771, CG14292, m-cup, Su(z)12, endos,
Sesn, spirit, CkIIalpha, Tnks, Lim1, tRNA:Trp-CCA-2-5, CG8372, Daxx, mRpL52, CG33230, Sfxn2, Ide, BTBD9, EMRE, PolA2, Nup50, srp, Cypl, CG10286, Nagk, CG14182, ken, CG18011, CG13484, RhoGAP100F,
Ipp, Cam, fng, PDZ-GEF, CG42663, CG4627, Rab30, CG1764, Taldo, Mic26-27, puf, Mau2, CG11426, hiw, CG5445, qless, Reps, CG43954, Flad1, CG42536, Glg1, CG12698, CG9231, mir-4957, CG6833,
Cdc45, CG4970, RpL3, CG5355, CG12084, CG10931, S, CG3407, BEAF-32, PIG-Z, salr, asRNA:CR45912, dup, ewg, Pep, Nrg, lncRNA:CR44727, ND-75, Droj2, CG6282, lncRNA:CR44754, ND-18, CG3788, CG42495, Lrr47,
CG1896, WASp, sncRNA:CR43701, Prosbeta1, mus301, Hsp110, Trissin, asRNA:CR43470, Or9a, RpS9, CG12863, CG9988, CG11247, CG45069, CG32281, CG31493, Snx16, Svip, Uxt, Tbc1d22, CG32647, Sfp26Ad, Mnn1, Dhc64C, CG4174,
tRNA:Val-TAC-1-1, Hr3, DCP2, Meltrin, kis, Tsp86D, Ephrin, CG34132, lncRNA:CR44895, CG6023, Got2, CG4042, tay, CG13926, rdgBbeta, ATPsynG, CG31886, lncRNA:CR44440, Nedd8, CG11756, CG18476, CG3520, CG14985, CG13806, CG10348,
IleRS, CG18508, CG15814, CG10053, CG1998, udd, drongo, asRNA:CR44031, jim, Myt1, Rpn10, TfIIFbeta, tRNA:Leu-CAA-1-1, Mp, CG10332, Noc3, Zfrp8, flfl, CG5543, ifc, Adgf-A, cpo, CG5727, Dap160, CG32533,
ZnT63C, CG5805, CG3045, CG6550, cnc, santa-maria, Brca2, AIMP2, Stoml2, Tsc1, lncRNA:CR44068, tRNA:Met-CAT-1-2, Tgt, CG6602, Doa, OdsH, CG15747, CG9114, TTLL4A, lncRNA:CR44938, sp3, CR43158, CG11263, CG43341, CG6163,
lncRNA:CR44717, FBgn0032906, CG43367, snoRNA:Me28S-A774b, CG3434, CG3626, Spase12, CG30380, CG43293, slpr, tRNA:Phe-GAA-1-8, Dyb, CG4069, Not3, RhoGEF3, CG6236, tRNA:Glu-TTC-1-3, Sema1b, Tdrd3, CG46321, Men, Tango14, FBXO11, MTF-1, zfh1,
fand, tinc, bin3, FBgn0086047, Atg3, snoRNA:Me18S-C1968, pcs, CG15528, CG3009, EMC8-9, rg, CG30289, CG3638, eEF1delta, snoRNA:Dek-a, CG31368, Ac76E, kermit, galla-1, Pal1, Orc4, snRNA:U4:38AB, Phb2, S6KL, FBgn0259234,
CG5149, CG14971, Rpn1, how, bisc, lncRNA:CR46257, AOX1, Flo2, Ubc6, GlnRS, lncRNA:CR46268, thr, snRNA:7SKa, FBgn0261014, tRNA:His-GTG-1-1, CG18870, CG9331, Hrb87F, frj, CG3277, Unc50, ari-2, Hap40, CG11699, mir-4912,
CG9391, CG9436, asRNA:CR46082, bun, tRNA:Pro-AGG-1-3, RpS30, pigs, CG1360, Scgalpha, sn, tRNA:Asn-GTT-1-6, CG31041, stg, FBgn0082953, RpL21, PIG-M, CG1785, nAChRbeta3, VhaSFD, CG3556, CG42327, CG3065, Tep3, tRNA:Ala-AGC-2-3, AstA-R1,
Sce, tok, CG14630, Cul4, CG14903, CG14683, cv-2, Diedel, NaPi-III, VhaM9.7-a, lncRNA:CR44712, mei-W68, RpLP0, CG7879, CG30156, phtf, CG13192, Paics, anchor, RpS27A, lncRNA:CR43989, HDAC1, tRNA:Asp-GTC-1-5, Nf-YC, CG31710,
MYPT-75D, Setd3, Srg3, asRNA:CR44367, RpL17, dbe, trbl, RtGEF, Tctp, CG8188, RNaseZ, asRNA:CR44850, aPKC, S2P, lncRNA:CR45755, Srp54, CG1910, Hml, thoc6, NK7.1, tRNA:Phe-GAA-1-3, CG10283, cpa, FBgn0029082, CG17249,
RpL8, CG31220, cn, asRNA:CR45162, CG3698, nrv1, YL-1, CG7536, srl, lncRNA:CR44458, wls, Gnpat, zpg, CG6621, oaf, Ugt316A1, Itgbn, mip40, Khc, snoRNA:Or-CD11c, FBgn0015393, mRpL11, Snx1, dap, Pgant4,
H15, SCCRO3, CG11777, crc, CG17187, pkaap, GLS, Atac2, Ciao1, CG15120, CG45218, Ripalpha, Pi3K68D, Taf2, AP-1gamma, atl, path, CG3386, Tet, ND-B17, Psn, sgll, Top1, CG4239, tRNA:Tyr-GTA-1-6,
lncRNA:CR43459, ERR, Cerk, Fancd2, CG30496, BORCS5, Bin1, CG7239, vtd, Arpc5, CG5880, CG14207, CG13896, CG7900, SdhC, CG10444, Pex14, Fis1, Cyp6a16, Pmm2, CG7849, Pcyt1, Oatp74D, trio, CG4360,
Chd64, CG12288, nan, l(2)k09913, CG8046, eIF4B, Vps20, GatA, lncRNA:CR31840, Sirt2, CG11679, lncRNA:CR43144, CG5674, fl(2)d, Zdhhc8, CG46310, FBgn0039177, U3-55K, Dif, tko, Dcps, bnl, mir-4918, mir-9384, Kap-alpha1,
toc, ebi, Nup43, CG4440, Nemp, Fdh, CG5447, snoRNA:Psi28S-2444, CG2059, Sxl, ath, Adk2, Slmap, lncRNA:CR43644, pall, Rab1, CG13784, S6kII, CG15445, FER, CG42268, Nuak, Ptip, tefu, Sry-alpha,
ph-p, Psf3, neur, FBgn0029899, asRNA:CR45891, lncRNA:CR42549, Ube3a, CG2225, Gclc, wit, Cyt-c-p, Ntan1, Tbca, AGO3, Atg6, Sar1, CG15922, snoRNA:Me28S-C2645b, CtsL1, GAPcenA, CG10405, CG13928, schlank, CG8617, CG2765
